GO term: nuclear replication fork
Species: Caenorhabditis elegans
Database: Gene Ontology annotations
Description: The Y-shaped region of a nuclear replicating DNA molecule, resulting from the separation of the DNA strands and in which the synthesis of new strands takes place. Also includes associated protein complexes.
Identifier: GO:0043596
Parent terms: is a replication fork; part of nuclear chromosome
Child terms with annotated genes: replication fork protection complex (3); nuclear replisome (14)
Aspect: cellular component
Evidence codes: IBA biological aspect of ancestor

Genes annotated directly (3):
- ctf-4 (WDHD1/CFT4 second beta-propeller domain-containing protein): is active in, IBA
- smrc-1 (SWI/SNF-related matrix-associated actin-dependent regulator of chromatin subfamily A-like protein 1 homolog): is active in, IBA
- mcm-10 (Protein MCM10 homolog): is active in, IBA

Further genes annotated to more specific terms (16):
D1007.8, div-1, pold-1, pold-2, pri-1, pri-2, R03H10.6, R03H10.7, R04F11.3, rpa-1, rpa-2, rpa-4, T24C4.5, tim-1, tipn-1, twnk-1
